Organism: Mus musculus
Source: Enrichr library MGI Mammalian Phenotype Level 4 2024
Set type: genes associated with a phenotype
Resource: http://www.informatics.jax.org/

Genes (13):
Tlr2, Clock, Per2, Bmal1, Fyn, Hrh1, Opn4, Gpr82, Lepr, Dbp, Npsr1, Magel2, Nr2f6

Gene set: Abnormal Locomotor Circadian Rhythm MP:0020477
